# regulation of apoptotic process involved in development (GO:1904748)

Organism: Caenorhabditis elegans
Source: WormEnrichr library GO Biological Process GeneRIF Predicted zscore
Set type: genes predicted for the term from their co-expression with genes already linked to it

Genes (200):
cdk-2, spn-4, npp-9, dro-1, mlst-8, mrp-4, R10H10.7, Y102A5C.5, ztf-20, xnd-1, pgap-1, smc-6, F26G1.1, Y41D4B.4, plk-3, C27D9.1, sart-3, rskn-1, pold-1, oma-2, nos-1, rga-3, sep-1, hrpk-1, mex-1,
chs-1, cpb-3, F45F2.10, Y53C12A.11, acs-13, puf-3, glp-1, maco-1, ima-1, gtbp-1, cyp-31A2, T21B10.3, dagl-2, cbd-1, wee-1.3, gld-4, npp-7, Y57A10A.31, F56C9.6, F55A12.5, C17G10.1, C01F1.6, tbcd-1, R07B7.2, ZK637.6,
clh-5, T19B4.5, par-4, F54E12.2, sel-5, Y56A3A.16, puf-8, C16C8.12, mrp-7, pup-2, cpar-1, T24D1.3, slmp-1, F31F6.2, ima-2, rpn-1, gfat-1, nfx-1, elli-1, clk-2, gldi-5, egg-1, npp-12, memi-2, mask-1,
tbc-20, chin-1, par-3, sup-17, him-1, F25G6.9, ptc-1, gln-5, F43D2.2, hrde-1, C14B1.7, dog-1, perm-1, R04D3.3, gld-3, egg-6, efa-6, memi-1, cey-3, F54D11.3, ifet-1, D1044.6, H04D03.2, hpo-40, pipp-4P,
cpg-1, lotr-1, mip-2, F13B12.6, C16A3.2, kca-1, K09D9.12, erfa-3, usip-1, mut-7, T01C3.3, C50E3.5, R06C7.2, egg-2, rad-54.L, mex-5, M01F1.8, parp-1, rme-2, egg-3, ppm-1.A, mre-11, deps-1, F26F2.7, uba-1,
wago-1, lin-41, abi-1, vps-35, nefr-1, rev-3, C16C10.1, sqv-5, F19B10.5, T23H2.3, samp-1, puf-10, T07C4.3, oops-1, Y43E12A.3, K05C4.4, cept-2, gfat-2, let-711, C32D5.10, zyg-9, C50B6.3, zyg-11, nemp-1, ced-3,
gex-3, K11H3.4, set-14, F59A3.2, vacl-14, F31F6.3, C10G11.6, cdc-48.1, rmh-1, K11H3.8, inpp-4B, msh-6, vbh-1, cpg-2, tcc-1, usp-4, B0432.8, ZK688.5, R119.1, T05H10.1, duo-1, K09E3.7, puf-5, exos-4.2, W06B4.1,
K12D12.5, snpc-1.2, cey-2, F31F6.1, sqv-2, puf-11, ife-3, F33G12.3, rnp-8, algn-9, pig-1, cye-1, acly-2, gla-3, gld-1, npp-14, dgtr-1, sumv-1, Y59A8B.21, wdr-5.3, memi-3, Y65A5A.2, wago-4, rcor-1, zwl-1
